microRNA set: GO0051739 ammonia transmembrane transporter activity
Species: Homo sapiens
Database: miEAA, miRWalk GO mature

microRNAs (5):
- hsa-miR-30a-5p
- hsa-miR-16-5p
- hsa-miR-320a-3p
- hsa-miR-148b-3p
- hsa-let-7c-5p
